Organism: Bos taurus
Source: Gene Ontology annotations
Aspect: cellular component
Evidence codes: IEA electronic annotation; ISS sequence or structural similarity

Genes annotated directly (4):
- NLRP5 (NLR family pyrin domain containing 5): is active in, ISS
- OOEP (oocyte expressed protein): is active in, ISS
- PADI6 (peptidyl arginine deiminase 6): is active in, IEA | located in, IEA
- TLE6 (TLE family member 6, subcortical maternal complex member): located in, IEA

GO term: cytoplasmic lattice
Fibrous structures of the mammalian ooplasm that store ribosomes and maternal proteins in insoluble form to prevent their degradation, activation and nuclear transfer.
Identifier: GO:0140095
Parent terms: is a intracellular membraneless organelle; part of ooplasm
